microRNA set: regulation of nucleic acid-templated transcription
Species: Homo sapiens
Database: miEAA, miRPathDB GO Biological process mature

microRNAs (262):
hsa-let-7a-3p hsa-let-7a-5p hsa-let-7b-3p hsa-let-7b-5p hsa-let-7c-3p hsa-let-7c-5p hsa-let-7f-1-3p hsa-let-7f-2-3p hsa-miR-100-5p hsa-miR-101-3p hsa-miR-103a-3p hsa-miR-106a-5p hsa-miR-106b-5p hsa-miR-107 hsa-miR-10a-5p hsa-miR-10b-5p hsa-miR-1179 hsa-miR-1181 hsa-miR-1185-1-3p hsa-miR-1185-2-3p hsa-miR-1207-5p hsa-miR-1229-3p hsa-miR-1246 hsa-miR-1255a hsa-miR-1255b-5p
hsa-miR-1257 hsa-miR-125a-5p hsa-miR-125b-5p hsa-miR-126-3p hsa-miR-126-5p hsa-miR-1277-5p hsa-miR-128-1-5p hsa-miR-128-3p hsa-miR-130a-3p hsa-miR-130b-3p hsa-miR-1321 hsa-miR-133b hsa-miR-135a-5p hsa-miR-135b-5p hsa-miR-138-5p hsa-miR-140-5p hsa-miR-141-3p hsa-miR-143-3p hsa-miR-144-3p hsa-miR-145-5p hsa-miR-146a-5p hsa-miR-148a-3p hsa-miR-149-5p hsa-miR-153-3p hsa-miR-155-3p
hsa-miR-155-5p hsa-miR-15a-5p hsa-miR-15b-5p hsa-miR-16-5p hsa-miR-17-3p hsa-miR-17-5p hsa-miR-181a-5p hsa-miR-181b-5p hsa-miR-181c-5p hsa-miR-181d-5p hsa-miR-182-5p hsa-miR-184 hsa-miR-185-5p hsa-miR-186-5p hsa-miR-18a-5p hsa-miR-190a-3p hsa-miR-195-5p hsa-miR-196b-5p hsa-miR-198 hsa-miR-199a-3p hsa-miR-199a-5p hsa-miR-199b-5p hsa-miR-19a-3p hsa-miR-19b-3p hsa-miR-200a-3p
hsa-miR-200a-5p hsa-miR-200b-3p hsa-miR-200b-5p hsa-miR-200c-3p hsa-miR-202-3p hsa-miR-203a-3p hsa-miR-203a-5p hsa-miR-204-5p hsa-miR-205-5p hsa-miR-2054 hsa-miR-206 hsa-miR-20a-5p hsa-miR-20b-5p hsa-miR-21-5p hsa-miR-211-5p hsa-miR-2110 hsa-miR-212-3p hsa-miR-214-3p hsa-miR-215-5p hsa-miR-218-5p hsa-miR-22-3p hsa-miR-221-3p hsa-miR-222-3p hsa-miR-223-3p hsa-miR-2277-5p
hsa-miR-23a-3p hsa-miR-23b-3p hsa-miR-24-3p hsa-miR-25-3p hsa-miR-26a-5p hsa-miR-27a-3p hsa-miR-27b-3p hsa-miR-296-3p hsa-miR-29a-3p hsa-miR-29b-3p hsa-miR-29c-3p hsa-miR-300 hsa-miR-301a-3p hsa-miR-301a-5p hsa-miR-301b-3p hsa-miR-302a-5p hsa-miR-30b-5p hsa-miR-30c-5p hsa-miR-30d-5p hsa-miR-31-5p hsa-miR-3150a-3p hsa-miR-3153 hsa-miR-3175 hsa-miR-3177-3p hsa-miR-3191-5p
hsa-miR-32-5p hsa-miR-320b hsa-miR-320c hsa-miR-326 hsa-miR-329-5p hsa-miR-331-3p hsa-miR-33a-5p hsa-miR-34a-3p hsa-miR-34a-5p hsa-miR-34b-5p hsa-miR-34c-5p hsa-miR-3609 hsa-miR-363-3p hsa-miR-367-3p hsa-miR-3680-3p hsa-miR-376a-3p hsa-miR-376b-3p hsa-miR-376c-3p hsa-miR-378a-3p hsa-miR-381-3p hsa-miR-3921 hsa-miR-3925-3p hsa-miR-410-3p hsa-miR-424-5p hsa-miR-425-3p
hsa-miR-425-5p hsa-miR-4262 hsa-miR-429 hsa-miR-4295 hsa-miR-4302 hsa-miR-4325 hsa-miR-449a hsa-miR-4509 hsa-miR-450b-5p hsa-miR-452-5p hsa-miR-454-3p hsa-miR-4653-5p hsa-miR-4666a-3p hsa-miR-4671-5p hsa-miR-4678 hsa-miR-4712-5p hsa-miR-4720-3p hsa-miR-4756-5p hsa-miR-4761-3p hsa-miR-4762-5p hsa-miR-4763-3p hsa-miR-4768-5p hsa-miR-4795-3p hsa-miR-4804-3p hsa-miR-486-3p
hsa-miR-488-5p hsa-miR-491-5p hsa-miR-493-3p hsa-miR-494-3p hsa-miR-495-3p hsa-miR-497-5p hsa-miR-5011-5p hsa-miR-503-5p hsa-miR-505-5p hsa-miR-507 hsa-miR-519a-3p hsa-miR-519b-3p hsa-miR-519c-3p hsa-miR-519d-3p hsa-miR-520d-5p hsa-miR-524-5p hsa-miR-541-5p hsa-miR-543 hsa-miR-548ae-3p hsa-miR-548ah-3p hsa-miR-548ah-5p hsa-miR-548aj-3p hsa-miR-548am-3p hsa-miR-548aq-3p hsa-miR-548at-5p
hsa-miR-548j-3p hsa-miR-548l hsa-miR-548n hsa-miR-548x-3p hsa-miR-557 hsa-miR-5681a hsa-miR-5681b hsa-miR-5688 hsa-miR-5692a hsa-miR-590-5p hsa-miR-604 hsa-miR-605-3p hsa-miR-607 hsa-miR-6083 hsa-miR-6126 hsa-miR-615-3p hsa-miR-619-3p hsa-miR-624-3p hsa-miR-638 hsa-miR-646 hsa-miR-6512-5p hsa-miR-656-3p hsa-miR-664a-3p hsa-miR-6716-3p hsa-miR-6731-5p
hsa-miR-6732-5p hsa-miR-6733-5p hsa-miR-6739-5p hsa-miR-6763-5p hsa-miR-6777-5p hsa-miR-6789-5p hsa-miR-6800-5p hsa-miR-6809-3p hsa-miR-6820-5p hsa-miR-6825-5p hsa-miR-6826-5p hsa-miR-6833-3p hsa-miR-6838-5p hsa-miR-6878-5p hsa-miR-6885-5p hsa-miR-6887-5p hsa-miR-6889-5p hsa-miR-708-5p hsa-miR-744-5p hsa-miR-770-5p hsa-miR-7844-5p hsa-miR-8076 hsa-miR-8085 hsa-miR-877-5p hsa-miR-889-3p
hsa-miR-892b hsa-miR-9-3p hsa-miR-9-5p hsa-miR-92a-1-5p hsa-miR-92a-2-5p hsa-miR-92a-3p hsa-miR-92b-3p hsa-miR-93-5p hsa-miR-942-5p hsa-miR-95-5p hsa-miR-96-5p hsa-miR-98-3p
